Organism: Homo sapiens
Source: miEAA, NPInter mature

microRNAs (53):
- hsa-miR-1297
- hsa-miR-1233-3p
- hsa-miR-3153
- hsa-miR-125b-5p
- hsa-miR-16-1-3p
- hsa-miR-6838-5p
- hsa-miR-4262
- hsa-miR-181d-5p
- hsa-miR-382-5p
- hsa-miR-1915-3p
- hsa-miR-520f-3p
- hsa-miR-509-3p
- hsa-miR-29a-5p
- hsa-miR-31-5p
- hsa-miR-15a-3p
- hsa-miR-665
- hsa-miR-338-3p
- hsa-miR-15b-3p
- hsa-miR-23b-3p
- hsa-miR-382-3p
- hsa-miR-125a-3p
- hsa-miR-1303
- hsa-miR-26b-3p
- hsa-miR-361-3p
- hsa-miR-4319
- hsa-miR-195-3p
- hsa-miR-543
- hsa-miR-424-3p
- hsa-miR-29b-2-5p
- hsa-miR-129-5p
- hsa-miR-152-3p
- hsa-miR-509-3-5p
- hsa-miR-3158-3p
- hsa-miR-215-5p
- hsa-miR-497-3p
- hsa-miR-181c-3p
- hsa-miR-181a-3p
- hsa-miR-3119
- hsa-miR-27a-3p
- hsa-miR-331-3p
- hsa-miR-574-3p
- hsa-miR-192-3p
- hsa-miR-23c
- hsa-miR-34c-5p
- hsa-miR-4465
- hsa-miR-129-2-3p
- hsa-miR-181b-5p
- hsa-miR-26a-2-3p
- hsa-miR-548p
- hsa-miR-23a-3p
- hsa-miR-92a-1-5p
- hsa-miR-130a-3p
- hsa-miR-3123

microRNA set: IPPK
